GO Molecular Function Annotations 2023
Organism: Homo sapiens
Source: Harmonizome
curated annotations of genes with molecular functions

PHKA1, PHKA2, PHKG2 (phosphorylase kinase activity; Catalysis of the reaction: 4 ATP + 2 phosphorylase b = 4 ADP + phosphorylase a. (Gene Ontology, GO_0004689))
GDPGP1 (GDP-D-glucose phosphorylase activity; Catalysis of the reaction: GDP-D-glucose + phosphate = D-glucose-1-P + GDP. (Gene Ontology, GO_0080048))
C3AR1, C5AR1, C5AR2 (complement component C5a receptor activity; Combining with the C5a product of the complement cascade and transmitting the signal from one side of the membrane to the other to initiate a change in cell activity. (Gene Ontology, GO_0004878))
IPMK (inositol tetrakisphosphate 3-kinase activity; Catalysis of the reaction: ATP + 1D-myo-inositol 1,4,5,6-tetrakisphosphate = ADP + 1D-myo-inositol 1,3,4,5,6-pentakisphosphate. (Gene Ontology, GO_0000824))
DDC (5-hydroxy-L-tryptophan decarboxylase activity)
QTRT1, QTRT2 (queuine tRNA-ribosyltransferase activity; Catalysis of the reaction: tRNA guanine + queuine = tRNA queuine + guanine. (Gene Ontology, GO_0008479))
IL12A (interleukin-12 beta subunit binding; Interacting selectively and non-covalently with the beta subunit of interleukin-12. (Gene Ontology, GO_0042163))
IL2, IL21, TIMM50 (interleukin-2 receptor binding; Interacting selectively and non-covalently with the interleukin-2 receptor. (Gene Ontology, GO_0005134))
FDFT1 (squalene synthase activity; Catalysis of the reaction: presqualene diphosphate + NADPH = squalene + NADP+ + diphosphate. (Gene Ontology, GO_0051996))
B3GALNT1 (galactosylgalactosylglucosylceramide beta-D-acetylgalactosaminyltransferase activity; Catalysis of the reaction: UDP-N-acetyl-D-galactosamine + alpha-D-galactosyl-(1->4)-beta-D-galactosyl-(1->4)-beta-D-glucosylceramide = UDP + beta-N-acetyl-D-galactosaminyl-(1->3)-alpha-D-galactosyl-(1->4)-beta-D-galactosyl-(1->4)-beta-D-glucosylceramide. (Gene Ontology, GO_0047273))
PIP4K2A, PIP4K2B, PIP4K2C (1-phosphatidylinositol-5-phosphate 4-kinase activity; Catalysis of the reaction: ATP + 1-phosphatidyl-1D-myo-inositol 5-phosphate = ADP + 1-phosphatidyl-1D-myo-inositol 4,5-bisphosphate. (Gene Ontology, GO_0016309))
DHX8, HRH4, HTR6 (histamine receptor activity; Combining with histamine to initiate a change in cell activity. Histamine is a physiologically active amine, found in plant and animal tissue and released from mast cells as part of an allergic reaction in humans. (Gene Ontology, GO_0004969))
SMPD4 (sphingomyelin phosphodiesterase D activity; Catalysis of the reaction: H(2)O + sphingomyelin = ceramide 1-phosphate + choline + H(+). (Gene Ontology, GO_0050290))
IL11RA, IL6R (interleukin-11 binding; Interacting selectively and non-covalently with interleukin-11. (Gene Ontology, GO_0019970))
DRD1, DRD2, DRD3, DRD4, DRD5 (dopamine neurotransmitter receptor activity; Combining with the neurotransmitter dopamine to initiate a change in cell activity. (Gene Ontology, GO_0004952))
NAA50 (peptidyl-lysine acetyltransferase activity; Catalysis of the reaction: acetyl phosphate + peptidyl-L-lysine = phosphate + peptidyl-N6-acetyl-L-lysine. (Gene Ontology, GO_0052858))
DCK (deoxyadenosine kinase activity)
FAHD1 (acetylpyruvate hydrolase activity; Catalysis of the reaction: acetylpyruvate + H(2)O = acetate + H(+) + pyruvate. (Gene Ontology, GO_0018773))
LEP, SNX1, SNX2, SNX4 (leptin receptor binding; Interacting selectively and non-covalently with the leptin receptor. (Gene Ontology, GO_1990460))
ABCA4, ABCB1, ATP11A, ATP11C, ATP8A2 (phosphatidylethanolamine flippase activity)
SCTR (secretin receptor activity; Combining with secretin to initiate a change in cell activity. (Gene Ontology, GO_0015055))
SLC25A16 (guanine deaminase activity; Catalysis of the reaction: guanine + H2O = xanthine + NH3. (Gene Ontology, GO_0008892))
CCL19, CCL25, CXCL13 (CCR10 chemokine receptor binding; Interacting selectively and non-covalently with a CCR10 chemokine receptor. (Gene Ontology, GO_0031735))
IP6K2, PPIP5K1, PPIP5K2 (inositol hexakisphosphate 5-kinase activity; Catalysis of the reaction: ATP + 1D-myo-inositol 1,2,3,4,5,6-hexakisphosphate = ADP + 5-diphospho-1D-myo-inositol (1,2,3,4,6)pentakisphosphate. (Gene Ontology, GO_0000832))
PIR (quercetin 2,3-dioxygenase activity; Catalysis of the reaction: H(+) + O(2) + quercetin = 2-(3,4-dihydroxybenzoyloxy)-4,6-dihydroxybenzoate + CO. (Gene Ontology, GO_0008127))
UNC5C (netrin receptor activity; Combining with a netrin signal and transmitting the signal from one side of the membrane to the other to initiate a change in cell activity. (Gene Ontology, GO_0005042))
ALAS1, ALAS2 (N-succinyltransferase activity; Catalysis of the transfer of a succinyl group to a nitrogen atom on the acceptor molecule. (Gene Ontology, GO_0016749))
AGA, ASRGL1 (N4-(beta-N-acetylglucosaminyl)-L-asparaginase activity; Catalysis of the reaction: N(4)-(beta-N-acetyl-D-glucosaminyl)-L-asparagine + H(2)O = N-acetyl-beta-D-glucosaminylamine + L-aspartate + H(+). (Gene Ontology, GO_0003948))
ASS1 (argininosuccinate synthase activity; Catalysis of the reaction: ATP + L-citrulline + L-aspartate = AMP + diphosphate + (N(omega)-L-arginino)succinate. (Gene Ontology, GO_0004055))
IPMK, PIK3C2A, PIK3CA, PIK3CB, PIK3CG, PIK3R6 (phosphatidylinositol-4,5-bisphosphate 3-kinase activity; Catalysis of the reaction: 1-phosphatidyl-1D-myo-inositol 4,5-bisphosphate + ATP = a 1-phosphatidyl-1D-myo-inositol 3,4,5-trisphosphate + ADP + 2 H(+). (Gene Ontology, GO_0046934))
